# Setd1a (SET domain containing 1A) (part 1 of 4)

Organism: Mus musculus
Source: TFLink, small- and large-scale evidence

Targets (12484):
1110004F10Rik, 1500011B03Rik, 1600014C23Rik, 1700001O22Rik, 1700010I14Rik, 1700018B08Rik, 1700028J19Rik, 1700028K03Rik, 1700029H14Rik, 1700056E22Rik, 1700064H15Rik, 1700069L16Rik, 1700102P08Rik, 1810010H24Rik, 1810024B03Rik, 1810062G17Rik, 2010109A12Rik, 2010315B03Rik, 2200002D01Rik, 2210016L21Rik, 2210418O10Rik, 2310009B15Rik, 2310022A10Rik, 2310033P09Rik, 2310057M21Rik,
2310061I04Rik, 2410002F23Rik, 2510039O18Rik, 2610008E11Rik, 2610021A01Rik, 2610318N02Rik, 2700049A03Rik, 2810021J22Rik, 2810408A11Rik, 3110001I22Rik, 3110070M22Rik, 3300002I08Rik, 4833439L19Rik, 4930404H24Rik, 4930408O17Rik, 4930447C04Rik, 4930503L19Rik, 4930519G04Rik, 4930519P11Rik, 4930524J08Rik, 4930544D05Rik, 4930544L04Rik, 4930550C14Rik, 4930558K02Rik, 4931422A03Rik,
4933406P04Rik, 4933408J17Rik, 4933415A04Rik, 4933424G06Rik, 4933427D14Rik, 4933428G20Rik, 4933430I17Rik, 5730507C01Rik, 5730522E02Rik, 6330409D20Rik, 6430548M08Rik, 6430550D23Rik, 6820408C15Rik, 8030474K03Rik, 9030612E09Rik, 9030624G23Rik, 9130213A22Rik, 9130230L23Rik, 9430015G10Rik, 9430097D07Rik, 9530068E07Rik, A130057D12Rik, A230052G05Rik, A330017A19Rik, A430033K04Rik,
A4galt, A530084C06Rik, A630001G21Rik, A730049H05Rik, A730061H03Rik, A830005F24Rik, A930002H24Rik, A930004D18Rik, A930033H14Rik, AA474408, AA986860, Aaas, Aacs, Aadat, Aagab, Aak1, Aamdc, Aamp, Aanat, Aar2, Aars1, Aars2, Aarsd1, Aasdh, Aasdhppt,
Aatf, Aatk, Abat, Abca1, Abca14, Abca15, Abca17, Abca2, Abca3, Abca4, Abca5, Abca7, Abca8b, Abcb10, Abcb1b, Abcb4, Abcb6, Abcb7, Abcb8, Abcb9, Abcc1, Abcc10, Abcc4, Abcc5, Abcc8,
Abcd1, Abcd3, Abcd4, Abce1, Abcf1, Abcf2, Abcf3, Abcg1, Abcg2, Abcg4, Abhd10, Abhd11, Abhd12, Abhd13, Abhd14a, Abhd14b, Abhd15, Abhd16a, Abhd17a, Abhd17b, Abhd17c, Abhd18, Abhd2, Abhd3, Abhd4,
Abhd5, Abhd6, Abhd8, Abi1, Abi2, Abi3, Abitram, Abl1, Abl2, Ablim1, Ablim2, Ablim3, Abr, Abraxas1, Abraxas2, Abt1, Abtb1, Abtb2, Abtb3, Acaa1a, Acaa1b, Acaa2, Acaca, Acacb, Acad10,
Acad11, Acad12, Acad8, Acad9, Acadl, Acadm, Acads, Acadsb, Acadvl, Acan, Acap2, Acap3, Acat1, Acat2, Acbd3, Acbd4, Acbd5, Acbd6, Acbd7, Accs, Accsl, Acd, Acer2, Acer3, Ache,
Acin1, Ackr3, Acly, Aco1, Aco2, Acot11, Acot13, Acot4, Acot7, Acot8, Acot9, Acox1, Acox3, Acp1, Acp2, Acp3, Acp5, Acp6, Acp7, Acrbp, Acsf2, Acsf3, Acsl1, Acsl3, Acsl4,
Acsl6, Acss1, Acss2, Actb, Actg1, Actl6a, Actl6b, Actn1, Actn2, Actn3, Actn4, Actr10, Actr1a, Actr1b, Actr2, Actr3, Actr3b, Actr6, Actr8, Acvr1, Acvr1b, Acvr2a, Acvr2b, Acvrl1, Acy1,
Acy3, Acyp1, Acyp2, Ada, Adad2, Adam10, Adam11, Adam12, Adam15, Adam17, Adam19, Adam22, Adam23, Adam32, Adam33, Adam5, Adam9, Adamts10, Adamts15, Adamts17, Adamts19, Adamts20, Adamts7, Adamts8, Adamts9,
Adamtsl4, Adamtsl5, Adap1, Adap2, Adar, Adarb1, Adat1, Adat3, Adck1, Adck2, Adck5, Adcy1, Adcy2, Adcy3, Adcy7, Adcy9, Add1, Add3, Adgra1, Adgra2, Adgrb1, Adgrb3, Adgre5, Adgrg1, Adgrl1,
Adgrl2, Adgrl3, Adgrv1, Adh5, Adhfe1, Adi1, Adipor1, Adipor2, Adk, Adm, Adm2, Adnp, Adnp2, Ado, Adora2a, Adora2b, Adpgk, Adprh, Adprhl1, Adprm, Adprs, Adra1b, Adra1d, Adra2b, Adrb1,
Adrb2, Adrm1, Adsl, Adss1, Adss2, Adtrp, Aebp1, Aebp2, Aen, Afap1, Afap1l2, Afdn, Aff1, Aff4, Afg1l, Afg2a, Afg3l1, Afg3l2, Afmid, Afp, Aftph, Aga, Agap1, Agap3, Agbl2,
Agbl3, Agbl4, Agbl5, Agfg1, Agfg2, Aggf1, Agk, Agl, Ago1, Ago2, Ago3, Ago4, Agpat1, Agpat2, Agpat3, Agpat4, Agpat5, Agps, Agrn, Agrp, Agtpbp1, Agtrap, Ahctf1, Ahcyl1, Ahcyl2,
Ahdc1, Ahi1, Ahnak, Ahnak2, Ahrr, Ahsa1, Ahsa2, AI854703, AI987944, Aida, Aif1l, Aifm1, Aifm2, Aig1, Aim2, Aimp1, Aimp2, Aip, Aipl1, Aire, Airim, Ajm1, Ajuba, Ak1, Ak2,
Ak3, Ak4, Ak5, Ak6, Ak7, Ak8, Ak9, Akain1, Akap1, Akap10, Akap11, Akap12, Akap13, Akap17b, Akap5, Akap7, Akap8, Akap8l, Akap9, Akip1, Akirin1, Akirin2, Akr1a1, Akr1b1, Akr1b10,
Akr1c19, Akr1e1, Akr7a5, Akt1, Akt1s1, Akt2, Akt3, Aktip, Alad, Alas1, Alcam, Aldh16a1, Aldh18a1, Aldh1a2, Aldh1a3, Aldh1b1, Aldh1l2, Aldh2, Aldh3a2, Aldh3b1, Aldh4a1, Aldh5a1, Aldh6a1, Aldh7a1, Aldh9a1,
Aldoa, Aldoc, Alg1, Alg10, Alg11, Alg12, Alg13, Alg14, Alg2, Alg3, Alg5, Alg6, Alg8, Alg9, Alk, Alkal1, Alkbh1, Alkbh2, Alkbh3, Alkbh4, Alkbh5, Alkbh6, Alkbh7, Alkbh8, Alms1,
Alox12, Alox5ap, Aloxe3, Alpk3, Alpl, Als2, Als2cl, Alyref, Alyref2, Amacr, Ambra1, Amd1, Amdhd1, Amdhd2, Amer1, Amer3, Amfr, Amhr2, Amigo1, Amigo2, Amigo3, Amn1, Amotl1, Amotl2, Ampd2,
Ampd3, Amph, Amt, Amz1, Amz2, Anapc1, Anapc10, Anapc11, Anapc13, Anapc15, Anapc16, Anapc2, Anapc4, Anapc5, Anapc7, Ang, Angel1, Angel2, Angpt2, Angptl2, Ank, Ank1, Ank2, Ank3, Ankdd1b,
Ankef1, Ankfy1, Ankhd1, Ankib1, Ankle1, Ankle2, Ankmy1, Ankmy2, Ankra2, Ankrd10, Ankrd12, Ankrd13a, Ankrd13b, Ankrd13c, Ankrd13d, Ankrd16, Ankrd17, Ankrd2, Ankrd24, Ankrd26, Ankrd27, Ankrd28, Ankrd29, Ankrd33, Ankrd33b,
Ankrd34a, Ankrd34b, Ankrd35, Ankrd37, Ankrd39, Ankrd40, Ankrd42, Ankrd44, Ankrd45, Ankrd46, Ankrd50, Ankrd52, Ankrd53, Ankrd54, Ankrd55, Ankrd6, Ankrd61, Ankrd63, Ankrd68, Ankrd9, Anks1, Anks3, Anks6, Ankzf1, Anln,
Ano1, Ano10, Ano4, Ano6, Ano9, Anp32a, Anp32b, Anp32e, Anpep, Antkmt, Antxr1, Anxa11, Anxa2, Anxa4, Anxa5, Anxa6, Anxa7, Anxa9, Aox1, Aox3, Ap1ar, Ap1b1, Ap1g1, Ap1g2, Ap1m1,
Ap1m2, Ap1s1, Ap1s2, Ap1s3, Ap2a1, Ap2a2, Ap2b1, Ap2m1, Ap2s1, Ap3b1, Ap3d1, Ap3m1, Ap3m2, Ap3s1, Ap3s2, Ap4b1, Ap4e1, Ap4m1, Ap5b1, Ap5m1, Ap5s1, Ap5z1, Apaf1, Apba1, Apba2,
Apba3, Apbb1, Apbb2, Apbb3, Apc, Apc2, Apcdd1, Apeh, Apela, Apex1, Apex2, Aph1a, Aph1b, Aph1c, Api5, Apip, Aplf, Aplnr, Aplp1, Aplp2, Apmap, Apoa1, Apobec1, Apobec3, Apoc1,
Apod, Apoe, Apol7a, Apold1, Apoo, Apool, App, Appbp2, Appl1, Appl2, Aprt, Aptx, Aqp11, Aqp3, Aqp5, Aqr, Araf, Arap1, Arap2, Arb2a, Arc, Arcn1, Arel1, Arf1, Arf2,
Arf3, Arf4, Arf5, Arf6, Arfgap1, Arfgap2, Arfgap3, Arfgef1, Arfgef2, Arfgef3, Arfip1, Arfip2, Arfrp1, Arg2, Arglu1, Arhgap1, Arhgap10, Arhgap11a, Arhgap12, Arhgap17, Arhgap18, Arhgap19, Arhgap20, Arhgap21, Arhgap22,
Arhgap23, Arhgap26, Arhgap27, Arhgap28, Arhgap29, Arhgap31, Arhgap33, Arhgap35, Arhgap39, Arhgap4, Arhgap42, Arhgap44, Arhgap45, Arhgap8, Arhgdia, Arhgdig, Arhgef1, Arhgef10, Arhgef10l, Arhgef11, Arhgef12, Arhgef16, Arhgef17, Arhgef18, Arhgef19,
Arhgef2, Arhgef26, Arhgef28, Arhgef37, Arhgef39, Arhgef4, Arhgef40, Arhgef7, Arhgef9, Arid1a, Arid1b, Arid2, Arid3a, Arid3b, Arid3c, Arid4a, Arid4b, Arid5a, Arih1, Arih2, Ark2c, Ark2n, Arl1, Arl10, Arl14ep,
Arl15, Arl16, Arl2, Arl2bp, Arl3, Arl4a, Arl4c, Arl4d, Arl5a, Arl5b, Arl5c, Arl6, Arl6ip1, Arl6ip4, Arl6ip5, Arl6ip6, Arl8a, Arl8b, Armc1, Armc10, Armc12, Armc2, Armc3, Armc5, Armc6,
Armc7, Armc8, Armc9, Armcx5, Armcx6, Armh1, Armh3, Arnt, Arnt2, Arpc1a, Arpc1b, Arpc2, Arpc3, Arpc4, Arpc5, Arpc5l, Arpin, Arpp19, Arrb1, Arrb2, Arrdc1, Arrdc2, Arrdc3, Arrdc4, Arsa,
Arsg, Arsk, Art4, Art5, Artn, Arv1, Arvcf, Arx, As3mt, Asah1, Asap1, Asap2, Asap3, Asb1, Asb13, Asb15, Asb3, Asb4, Asb6, Asb7, Asb8, Ascc1, Ascc2, Ascc3, Ascl2,
Ascl4, Asf1a, Asf1b, Asgr1, Ash1l, Ash2l, Asic1, Asic3, Asl, Asns, Asnsd1, Aspa, Asph, Asphd1, Asphd2, Asprv1, Aspscr1, Asrgl1, Ass1, Aste1, Astl, Asxl1, Asxl2, Atad1, Atad2,
Atad2b, Atad3a, Atad5, Atat1, Atcay, Ate1, Atf1, Atf2, Atf3, Atf5, Atf6, Atf6b, Atf7, Atf7ip, Atf7ip2, Atg10, Atg101, Atg12, Atg13, Atg14, Atg16l1, Atg16l2, Atg2a, Atg2b, Atg3,
Atg4a, Atg4b, Atg4c, Atg4d, Atg5, Atg7, Atg9a, Atg9b, Atic, Atl1, Atl2, Atl3, Atm, Atmin, Atn1, Atoh1, Atoh7, Atosa, Atosb, Atox1, Atp10a, Atp10d, Atp11a, Atp11b, Atp11c,
Atp12a, Atp13a2, Atp13a3, Atp1b1, Atp1b2, Atp1b3, Atp23, Atp2a2, Atp2a3, Atp2b1, Atp2b2, Atp2b4, Atp2c1, Atp2c2, Atp4a, Atp5f1a, Atp5f1b, Atp5f1c, Atp5f1d, Atp5f1e, Atp5if1, Atp5mc1, Atp5mc2, Atp5mc3, Atp5me,
Atp5mf, Atp5mg, Atp5mj, Atp5mk, Atp5pb, Atp5pd, Atp5pf, Atp5po, Atp6ap1, Atp6ap2, Atp6v0a1, Atp6v0a2, Atp6v0b, Atp6v0c, Atp6v0d1, Atp6v0e, Atp6v0e2, Atp6v1a, Atp6v1b2, Atp6v1c1, Atp6v1c2, Atp6v1d, Atp6v1e1, Atp6v1f, Atp6v1g1,
Atp6v1g2, Atp6v1h, Atp7a, Atp7b, Atp8a1, Atp8a2, Atp8b1, Atp8b2, Atp8b3, Atp8b5, Atp9a, Atp9b, Atpaf1, Atpaf2, Atpsckmt, Atr, Atraid, Atrip, Atrn, Atrnl1, Atrx, Atxn1, Atxn10, Atxn1l, Atxn2,
Atxn2l, Atxn3, Atxn7l1, Atxn7l2, Atxn7l3, AU018091, AU040320, Auh, Aunip, Aup1, Aurka, Aurkaip1, Aurkb, Auts2, Avl9, Avpi1, AW146154, AW554918, Axdnd1, Axin1, Axin2, Axl, AY074887, Azi2, Azin1,
Azin2, B230217C12Rik, B230307C23Rik, B3galnt1, B3galnt2, B3galt1, B3galt4, B3galt5, B3galt6, B3gat1, B3gat3, B3glct, B3gnt5, B3gnt7, B3gnt8, B3gnt9, B4galnt1, B4galnt3, B4galnt4, B4galt1, B4galt2, B4galt3, B4galt4, B4galt5, B4galt6,
B4galt7, B4gat1, B9d1, B9d2, Babam1, Babam2, Bacc1, Bace1, Bace2, Bach1, Bach2, Bad, Bag1, Bag2, Bag3, Bag4, Bag5, Bag6, Bahcc1, Bahd1, Baiap2, Baiap2l1, Baiap2l2, Baiap3, Bak1,
Bambi, Banf1, Banp, Bap1, Bard1, Barhl1, Barhl2, Barx2, Batf2, Batf3, Bax, Baz1a, Baz1b, Baz2a, Baz2b, BB014433, Bbc3, Bbip1, Bbof1, Bbs1, Bbs10, Bbs12, Bbs4, Bbs5, Bbs7,
Bbs9, Bbx, BC024978, BC025920, BC034090, BC048507, BC049762, BC051142, Bcam, Bcan, Bcap29, Bcap31, Bcar1, Bcar3, Bcas2, Bcas3, Bcat1, Bcat2, Bccip, Bcdin3d, Bche, Bckdha, Bckdhb, Bckdk, Bcl10,
Bcl11b, Bcl2, Bcl2l1, Bcl2l11, Bcl2l12, Bcl2l13, Bcl2l14, Bcl2l2, Bcl3, Bcl6, Bcl6b, Bcl7a, Bcl7b, Bcl7c, Bcl9, Bcl9l, Bclaf1, Bclaf3, Bcorl1, Bcr, Bcs1l, Bdh1, Bdh2, Bdkrb2, Bdnf,
Bdp1, Becn1, Begain, Bend4, Bend5, Bend6, Bend7, Best1, Bet1, Bet1l, Bfar, Bfsp1, Bglap3, Bhlha15, Bhlhb9, Bhlhe40, Bhlhe41, Bhmt2, Bicc1, Bicd1, Bicd2, Bicdl1, Bicdl2, Bid, Bik,
Bin1, Bin2, Bin3, Birc2, Birc3, Birc5, Birc6, Birc7, Bivm, Blcap, Blm, Blmh, Bloc1s1, Bloc1s2, Bloc1s3, Bloc1s4, Bloc1s5, Bloc1s6, Bltp1, Bltp3a, Bltp3b, Blvra, Blvrb, Blzf1, Bmf,
Bmi1, Bmp1, Bmp2, Bmp2k, Bmp4, Bmp6, Bmp7, Bmp8a, Bmp8b, Bmpr1a, Bmpr2, Bms1, Bmyc, Bnc2, Bnip1, Bnip2, Bnip3, Bnip3l, Boc, Bod1, Bod1l, Bok, Bola1, Bola2, Bola3,
Boll, Bop1, Bora, Borcs5, Borcs6, Borcs7, Borcs8, Bpgm, Bphl, Bpifb5, Bpnt1, Bpnt2, Bptf, Braf, Brap, Brat1, Brca1, Brca2, Brcc3, Brd1, Brd10, Brd2, Brd3, Brd4, Brd7,
Brd8, Brd9, Brdt, Brf1, Brf2, Bri3, Bri3bp, Brip1, Brix1, Brk1, Brme1, Brms1, Brms1l, Brox, Brpf1, Brpf3, Brsk1, Brwd1, Brwd3, Bscl2, Bsdc1, Bsg, Bsn, Bspry, Bst2,
Bsx, Btaf1, Btbd1, Btbd10, Btbd16, Btbd18, Btbd19, Btbd2, Btbd3, Btbd6, Btbd7, Btbd8, Btbd9, Btd, Btf3, Btf3l4, Btg1, Btg2, Btg3, Btnl10, Btrc, Bub1, Bub3, Bud13, Bud23,
Bud31, Bysl, Bzw1, Bzw2, C1d, C1galt1, C1qa, C1qbp, C1ql1, C1ql2, C1ql4, C1qtnf1, C1qtnf4, C1qtnf6, C1ra, C1rb, C1rl, C1s1, C1s2, C2, C2cd2, C2cd2l, C2cd3, C2cd4b, C2cd4c,
C2cd5, C730034F03Rik, C8b, C8g, Ca11, Ca12, Ca13, Ca2, Ca3, Ca5a, Ca5b, Ca7, Ca8, Ca9, Caap1, Cab39, Cab39l, Cabin1, Cables2, Cabp1, Cabp7, Cabyr, Cacfd1, Cachd1, Cacna1a,
Cacna1b, Cacna1c, Cacna1e, Cacna1g, Cacna1h, Cacna1i, Cacna1s, Cacna2d1, Cacna2d2, Cacna2d4, Cacnb1, Cacnb3, Cacng2, Cacng3, Cacng5, Cacng6, Cacng7, Cactin, Cacul1, Cacybp, Cad, Cadm1, Cadm2, Cadm3, Cadm4,
Cadps2, Cage1, Calb1, Calb2, Calcoco1, Calcoco2, Cald1, Calhm2, Calhm5, Calhm6, Calm1, Calm2, Calm3, Calr, Calr3, Calu, Camk1, Camk1d, Camk2a, Camk2d, Camk2g, Camk2n1, Camk2n2, Camkk1, Camkk2,
Camkmt, Camkv, Caml, Camsap1, Camsap2, Camta1, Camta2, Cand1, Cand2, Cant1, Canx, Cap1, Cap2, Capn1, Capn10, Capn15, Capn2, Capn5, Capn8, Capns1, Caprin1, Caprin2, Capsl, Capza1, Capza2,
Capzb, Card10, Card19, Carf, Carhsp1, Carinh, Carm1, Carmil1, Carmil3, Carnmt1, Carns1, Cars1, Cartpt, Casc3, Casd1, Cask, Caskin1, Caskin2, Casp2, Casp3, Casp6, Casp7, Casp8ap2, Casp9, Cass4,
Cast, Castor1, Castor2, Casz1, Cat, Catip, Catsper2, Catsperd, Catspere2, Catsperg1, Catsperz, Cav1, Cavin1, Cavin3, Cbarp, Cbfa2t2, Cbfa2t3, Cbfb, Cbl, Cblb, Cblc, Cbll1, Cbln1, Cbln2, Cbln3,
Cbr1b, Cbr3, Cbr4, Cbs, Cbx1, Cbx2, Cbx4, Cbx5, Cbx6, Cbx7, Cbx8, Cby1, Cby3, Cc2d1a, Cc2d1b, Cc2d2a, Ccar1, Ccar2, Ccbe1, Ccdc102a, Ccdc106, Ccdc107, Ccdc116, Ccdc117, Ccdc12,
Ccdc121rt3, Ccdc122, Ccdc124, Ccdc125, Ccdc126, Ccdc127, Ccdc13, Ccdc134, Ccdc136, Ccdc137, Ccdc138, Ccdc14, Ccdc146, Ccdc148, Ccdc15, Ccdc150, Ccdc157, Ccdc158, Ccdc159, Ccdc160, Ccdc162, Ccdc163, Ccdc167, Ccdc17, Ccdc170,
Ccdc171, Ccdc174, Ccdc177, Ccdc18, Ccdc180, Ccdc181, Ccdc182, Ccdc184, Ccdc186, Ccdc191, Ccdc192, Ccdc22, Ccdc24, Ccdc25, Ccdc28a, Ccdc28b, Ccdc3, Ccdc30, Ccdc32, Ccdc34, Ccdc38, Ccdc40, Ccdc42, Ccdc43, Ccdc47,
Ccdc50, Ccdc51, Ccdc57, Ccdc59, Ccdc6, Ccdc60, Ccdc61, Ccdc62, Ccdc63, Ccdc66, Ccdc68, Ccdc69, Ccdc71, Ccdc73, Ccdc74a, Ccdc77, Ccdc78, Ccdc8, Ccdc82, Ccdc83, Ccdc85a, Ccdc85b, Ccdc85c, Ccdc86, Ccdc87,
Ccdc88a, Ccdc88c, Ccdc9, Ccdc91, Ccdc92, Ccdc92b, Ccdc93, Ccdc97, Cchcr1, Ccin, Cckbr, Ccl25, Ccl27a, Ccm2, Ccn1, Ccn2, Ccna1, Ccna2, Ccnb1, Ccnb1ip1, Ccnb2, Ccnc, Ccnd1, Ccnd2, Ccnd3,
Ccndbp1, Ccne1, Ccne2, Ccnf, Ccng1, Ccng2, Ccnh, Ccni, Ccnj, Ccnjl, Ccnk, Ccnl1, Ccnl2, Ccno, Ccnq, Ccnt1, Ccnt2, Ccny, Ccnyl1, Ccp110, Ccpg1, Ccr10, Ccr5, Ccs, Ccsap,
Ccser1, Ccser2, Cct2, Cct3, Cct4, Cct5, Cct6b, Cct7, Cct8, Ccz1, Cd109, Cd151, Cd164, Cd164l2, Cd1d1, Cd22, Cd248, Cd24a, Cd276, Cd2ap, Cd2bp2, Cd320, Cd37, Cd40, Cd47,
Cd55, Cd59b, Cd63, Cd68, Cd80, Cd81, Cd83, Cd9, Cda, Cdadc1, Cdan1, Cdc123, Cdc14a, Cdc14b, Cdc16, Cdc20, Cdc20b, Cdc23, Cdc25a, Cdc25c, Cdc26, Cdc27, Cdc34, Cdc37, Cdc37l1,
Cdc40, Cdc42, Cdc42bpa, Cdc42bpb, Cdc42bpg, Cdc42ep1, Cdc42ep2, Cdc42ep3, Cdc42ep4, Cdc42ep5, Cdc42se1, Cdc42se2, Cdc45, Cdc50a, Cdc50b, Cdc5l, Cdc6, Cdc7, Cdc73, Cdca2, Cdca3, Cdca4, Cdca5, Cdca7, Cdca7l,
Cdca8, Cdcp1, Cdh1, Cdh10, Cdh15, Cdh22, Cdh23, Cdh24, Cdh3, Cdh4, Cdh6, Cdhr1, Cdhr4, Cdin1, Cdip1, Cdipt, Cdiptos, Cdk1, Cdk10, Cdk11b, Cdk12, Cdk13, Cdk14, Cdk15, Cdk16,
Cdk17, Cdk18, Cdk19, Cdk2, Cdk20, Cdk2ap1, Cdk2ap2, Cdk4, Cdk5, Cdk5r1, Cdk5r2, Cdk5rap1, Cdk5rap2, Cdk5rap3, Cdk6, Cdk7, Cdk8, Cdk9, Cdkal1, Cdkl1, Cdkl2, Cdkl3, Cdkl5, Cdkn1a, Cdkn1b,
Cdkn1c, Cdkn2a, Cdkn2aip, Cdkn2b, Cdkn2c, Cdkn2d, Cdkn3, Cdnf, Cdo1, Cdon, Cdpf1, Cdr2, Cdr2l, Cds1, Cds2, Cdt1, Cdv3, Cdx1, Cdyl, Cdyl2, Cebpa, Cebpb, Cebpd, Cebpg, Cebpz,
Cebpzos, Cecr2, Celf1, Celf2, Celf3, Celf4, Celf5, Celf6, Celsr1, Celsr2, Celsr3, Cemip, Cemip2, Cenatac, Cend1, Cenpa, Cenpb, Cenpc1, Cenpe, Cenpf, Cenph, Cenpi, Cenpk, Cenpl, Cenpm,
Cenpn, Cenpo, Cenpp, Cenps, Cenpt, Cenpu, Cenpv, Cenpw, Cenpx, Cep104, Cep112, Cep120, Cep126, Cep128, Cep131, Cep135, Cep152, Cep162, Cep164, Cep170, Cep170b, Cep19, Cep192, Cep20, Cep250,
Cep290, Cep295, Cep350, Cep41, Cep44, Cep55, Cep57, Cep57l1, Cep63, Cep68, Cep70, Cep72, Cep76, Cep78, Cep83, Cep85, Cep85l, Cep89, Cep95, Cep97, Cept1, Cercam, Cerkl, Cers1, Cers2,
Cers4, Cers5, Cers6, Cert1, Cetn2, Cetn3, Cetn4, Cfap100, Cfap119, Cfap126, Cfap157, Cfap184, Cfap20, Cfap206, Cfap20dc, Cfap210, Cfap221, Cfap251, Cfap263, Cfap298, Cfap299, Cfap300, Cfap36, Cfap410, Cfap44,
Cfap45, Cfap46, Cfap52, Cfap54, Cfap57, Cfap58, Cfap61, Cfap65, Cfap69, Cfap70, Cfap74, Cfap77, Cfap97, Cfap97d1, Cfap97d2, Cfdp1, Cfl1, Cfl2, Cflar, Cgas, Cggbp1, Cgn, Cgnl1, Cgref1, Cgrrf1,
Chac1, Chac2, Chad, Chadl, Chaf1a, Chaf1b, Champ1, Chchd1, Chchd2, Chchd2l2, Chchd3, Chchd4, Chchd5, Chchd6, Chchd7, Chd1, Chd1l, Chd2, Chd4, Chd5, Chd6, Chd7, Chd8, Chd9, Chek1,
Chek2, Cherp, Chfr, Chga, Chi3l1, Chic1, Chic2, Chid1, Chit1, Chka, Chkb, Chm, Chmp1a, Chmp1b2, Chmp2a, Chmp2b, Chmp3, Chmp4b, Chmp4c, Chmp5, Chmp6, Chmp7, Chn1, Chn2, Chordc1,
Chp1, Chpf, Chpf2, Chpt1, Chrac1, Chrd, Chrdl2, Chrna4, Chrna7, Chrna9, Chrnb1, Chrnb2, Chrnb4, Chst10, Chst11, Chst12, Chst13, Chst14, Chst2, Chst3, Chst5, Chst8, Chsy1, Chsy3, Chtf18,
Chtf8, Chtop, Chuk, Churc1, Ciao1, Ciao2a, Ciao2b, Ciao3, Ciapin1, Ciart, Cib1, Cib2, Cibar1, Cibar2, Cic, Cidea, Cideb, Cilk1, Cimap2, Cimap3, Cimip5, Cinp, Cip2a, Cipc, Cirbp,
Cirsr, Cisd1, Cisd2, Cisd3, Cish, Cit, Cited1, Cited2, Cited4, Ciz1, CK137956, Ckap2l, Ckap4, Ckap5, Ckb, Cklf, Ckmt1, Cks1b, Cks1brt, Clasp1, Clasrp, Clba1, Clcc1, Clcn2, Clcn3,
Clcn4, Clcn5, Clcn6, Clcn7, Cldn1, Cldn11, Cldn12, Cldn23, Cldn3, Cldn4, Cldn5, Cldn7, Cldnd1, Clec12a, Clec16a, Clec2d, Clec4g, Clgn, Clhc1, Clic1, Clic4, Clic5, Clint1, Clip1, Clip2,
Clip3, Clk1, Clk2, Clk3, Clk4, Clmn, Cln3, Cln5, Cln6, Cln8, Clns1a, Clock, Clp1, Clpb, Clpp, Clpsl2, Clptm1, Clptm1l, Clpx, Clspn, Clstn1, Clstn2, Clstn3, Clta, Cltb,
Cltc, Clu, Cluh, Clvs2, Clxn, Clybl, Cmah, Cmas, Cmbl, Cmc1, Cmc2, Cmc4, Cmip, Cmklr1, Cmpk1, Cmss1, Cmtm4, Cmtm5, Cmtm6, Cmtm7, Cmtm8, Cmtr1, Cmtr2, CN725425, Cnbd2,
Cnbp, Cndp2, Cnep1r1, Cnih2, Cnih3, Cnih4, Cnksr1, Cnksr3, Cnn2, Cnn3, Cnnm1, Cnnm2, Cnnm3, Cnnm4, Cnot1, Cnot10, Cnot11, Cnot12, Cnot2, Cnot3, Cnot4, Cnot6, Cnot6l, Cnot7, Cnot8,
Cnot9, Cnp, Cnppd1, Cnpy1, Cnpy2, Cnpy3, Cnpy4, Cnst, Cntd1, Cntfr, Cntln, Cntn2, Cntn4, Cntn5, Cntnap1, Cntnap2, Cntnap3, Cntnap5c, Cntrl, Cntrob, Coa3, Coa4, Coa5, Coa6, Coa7,
Coa8, Coasy, Cobl, Cobll1, Coch, Cog1, Cog2, Cog3, Cog4, Cog5, Cog6, Cog7, Cog8, Coil, Col13a1, Col16a1, Col18a1, Col1a1, Col23a1, Col26a1, Col27a1, Col5a3, Col6a2, Col7a1, Col8a2,
Col9a2, Col9a3, Colec12, Colgalt1, Commd1, Commd10, Commd1b, Commd2, Commd3, Commd4, Commd5, Commd6, Commd7, Commd8, Commd9, Comt, Comtd1, Cop1, Copa, Copb1, Copb2, Cope, Copg1, Copg2, Coprs,
Cops2, Cops3, Cops4, Cops5, Cops6, Cops7a, Cops7b, Cops8, Cops9, Copz1, Copz2, Coq10b, Coq2, Coq3, Coq4, Coq5, Coq6, Coq7, Coq8a, Coq8b, Coq9, Coro1a, Coro1b, Coro1c, Coro2a,
Coro2b, Coro6, Coro7, Cotl1, Cox10, Cox11, Cox14, Cox15, Cox16, Cox17, Cox18, Cox19, Cox20, Cox4i1, Cox5a, Cox5b, Cox5b-ps, Cox6a1, Cox6b1, Cox6b2, Cox6c, Cox7a1, Cox7a2, Cox7a2l, Cox7b,
Cox7c, Coxfa4, Coxfa4l3, Cpap, Cpd, Cpe, Cpeb1, Cpeb2, Cpeb3, Cped1, Cplane1, Cplane2, Cplx1, Cplx3, Cpm, Cpn2, Cpne1, Cpne2, Cpne3, Cpne4, Cpne5, Cpne7, Cpne8, Cpne9, Cpox,
Cpped1, Cpsf1, Cpsf2, Cpsf3, Cpsf4, Cpsf4l, Cpsf6, Cpsf7, Cpt1b, Cpt2, Cptp, Cpxm1, Cpz, Cr1l, Cr2, Crabp1, Crabp2, Cracd, Cracdl, Cracr2a, Cracr2b, Cradd, Cramp1, Crat, Crb1,
Crb2, Crb3, Crbn, Crcp, Creb1, Creb3, Creb3l2, Creb3l4, Crebl2, Crebrf, Crebzf, Creg1, Creld1, Creld2, Crem, Crhr1, Crhr2, Crim1, Crip1, Crip2, Cript, Cripto, Crispld2, Crk, Crkl,
Crlf1, Crlf2, Crlf3, Crls1, Crmp1, Crnkl1, Crocc, Crot, Crtac1, Crtap, Crtc1, Crtc2, Crtc3, Crxos, Cry1, Cry2, Cryaa, Cryba2, Crybg1, Crybg2, Crygn, Cryl1, Cryz, Cryzl1, Cryzl2,
Cs, Csdc2, Csde1, Cse1l, Csf1, Csf2ra, Csgalnact1, Csgalnact2, Csk, Csmd3, Csnk1a1, Csnk1d, Csnk1e, Csnk1g1, Csnk1g2, Csnk1g3, Csnk2a1, Csnk2a2, Csnk2b, Cspg4, Cspg5, Cspp1, Csrnp1, Csrnp2, Csrnp3,
Csrp1, Csrp2, Cst3, Cstad, Cstb, Cstdc2, Cstf1, Cstf2, Cstf2t, Cstf3, Ctbp1, Ctbp2, Ctbs, Ctc1, Ctcf, Ctdnep1, Ctdp1, Ctdsp1, Ctdsp2, Ctdspl, Ctdspl2, Cth, Cthrc1, Ctif, Ctnna1,
Ctnna2, Ctnna3, Ctnnal1, Ctnnb1, Ctnnbip1, Ctnnbl1, Ctnnd1, Ctnnd2, Ctns, Ctps1, Ctps2, Ctr9, Ctsa, Ctsb, Ctsd, Ctsh, Ctsl, Ctsz, Cttn, Cttnbp2, Cttnbp2nl, Ctu1, Ctu2, Ctxn1, Ctxn2,
Cuedc1, Cuedc2, Cul1, Cul2, Cul3, Cul4a, Cul4b, Cul5, Cul7, Cul9, Cuta, Cutal, Cutc, Cux1, Cux2, Cwc15, Cwc22, Cwc25, Cwc27, Cwf19l1, Cwf19l2, Cx3cl1, Cxadr, Cxcl16, Cxcr4,
Cxxc1, Cxxc4, Cyb561, Cyb561a3, Cyb561d1, Cyb561d2, Cyb5a, Cyb5b, Cyb5d1, Cyb5d2, Cyb5r1, Cyb5r2, Cyb5r4, Cyb5rl, Cyba, Cybc1, Cybrd1, Cyc1, Cycs, Cyct, Cyfip1, Cyfip2, Cyhr1, Cyld, Cyp1a1,
Cyp1b1, Cyp21a1, Cyp27a1, Cyp2j9, Cyp2r1, Cyp2s1, Cyp2t4, Cyp2u1, Cyp39a1, Cyp46a1, Cyp4f13, Cyp4f16, Cyp4f17, Cyp4f39, Cyp51, Cyp7b1, Cyren, Cyrib, Cys1, Cysrt1, Cystm1, Cyth1, Cyth2, Cyth3, Czib,
D130043K22Rik, D16Ertd472e, D17H6S53E, D1Pas1, D2hgdh, D330020A13Rik, D3Ertd751e, D430041D05Rik, D5Ertd579e, D630036H23Rik, D630045J12Rik, D7Ertd443e, D8Ertd738e, D930048N14Rik, Daam1, Dab1, Dab2, Dab2ip, Dact1, Dact2, Dact3, Dad1, Dag1, Dagla, Daglb,
Dalrd3, Dand5, Dap, Dap3, Dapk1, Dapk2, Dapk3, Dapp1, Dars1, Dars2, Daxx, Dazap1, Dazap2, Dbf4, Dbi, Dbil5, Dbn1, Dbndd1, Dbnl, Dbp, Dbr1, Dbt, Dcaf10, Dcaf11, Dcaf12,
Dcaf12l1, Dcaf13, Dcaf15, Dcaf17, Dcaf4, Dcaf5, Dcaf6, Dcaf7, Dcaf8, Dcakd, Dcbld1, Dcbld2, Dck, Dclk2, Dclk3, Dclre1a, Dclre1b, Dclre1c, Dcp1a, Dcp1b, Dcp2, Dcph1, Dcps, Dcst1, Dctd,
Dctn1, Dctn2, Dctn3, Dctn4, Dctn5, Dctn6, Dctpp1, Dcun1d1, Dcun1d2, Dcun1d3, Dcun1d4, Dcun1d5, Dcxr, Dda1, Ddah1, Ddah2, Ddb1, Ddb2, Ddhd1, Ddhd2, Ddi2, Ddias, Ddit3, Ddit4, Ddit4l,
Ddn, Ddo, Ddost, Ddr1, Ddrgk1, Ddt, Ddx1, Ddx10, Ddx11, Ddx17, Ddx18, Ddx19a, Ddx19b, Ddx20, Ddx21, Ddx23, Ddx24, Ddx25, Ddx27, Ddx28, Ddx31, Ddx39a, Ddx39b, Ddx4, Ddx42,
Ddx43, Ddx46, Ddx47, Ddx49, Ddx50, Ddx51, Ddx52, Ddx54, Ddx55, Ddx56, Ddx6, Ddx60, Deaf1, Decr1, Decr2, Dedd, Dedd2, Def6, Def8, Defb1, Defb30, Defb36, Degs1, Degs2, Dek,
Dele1, Dennd10, Dennd11, Dennd1a, Dennd1b, Dennd2b, Dennd2c, Dennd2d, Dennd3, Dennd4a, Dennd4b, Dennd5a, Dennd5b, Dennd6a, Dennd6b, Denr, Depdc1a, Depdc1b, Depdc5, Depdc7, Deptor, Dera, Derl1, Derl2, Derl3,
Derpc, Des, Desi1, Desi2, Det1, Deup1, Dexi, Dffa, Dffb, Dgat1, Dgat2, Dgcr2, Dgcr6, Dgcr8, Dgka, Dgkg, Dgkh, Dgki, Dgkq, Dgkz, Dglucy, Dguok, Dhcr24, Dhcr7, Dhdds,
Dhdh, Dhfr, Dhh, Dhodh, Dhps, Dhrs1, Dhrs11, Dhrs13, Dhrs3, Dhrs4, Dhrs7, Dhrs7b, Dhtkd1, Dhx15, Dhx16, Dhx29, Dhx30, Dhx32, Dhx33, Dhx34, Dhx35, Dhx37, Dhx38, Dhx40, Dhx8,
Dhx9, Diablo, Diaph1, Diaph2, Dicer1, Dido1, Dimt1, Dip2a, Dip2b, Dip2c, Dipk1a, Dipk1b, Dipk1c, Dipk2a, Diras2, Dis3, Dis3l, Dis3l2, Disc1, Disp1, Disp2, Disp3, Dixdc1, Dkc1, Dkk3,
Dkkl1, Dlc1, Dld, Dlec1, Dleu7, Dlg1, Dlg3, Dlg4, Dlg5, Dlgap1, Dlgap2, Dlgap3, Dlgap4, Dlgap5, Dlk1, Dlk2, Dll1, Dll3, Dll4, Dlst, Dlx1, Dlx2, Dlx3, Dlx4, Dlx6,
Dmac1, Dmac2, Dmac2l, Dmap1, Dmbx1, Dmc1, Dmd, Dmgdh, Dmkn, Dmpk, Dmrt1, Dmrt2, Dmrta1, Dmrta2, Dmrtb1, Dmrtc2, Dmtf1, Dmtn, Dmwd, Dmxl1, Dmxl2, Dna2, Dnaaf1, Dnaaf10, Dnaaf11,
Dnaaf19, Dnaaf3, Dnaaf4, Dnaaf5, Dnaaf6, Dnah10, Dnah17, Dnah7a, Dnai1, Dnai2, Dnai3, Dnai4, Dnai7, Dnaja1, Dnaja2, Dnaja3, Dnaja4, Dnajb11, Dnajb12, Dnajb13, Dnajb14, Dnajb2, Dnajb3, Dnajb4, Dnajb5,
Dnajb6, Dnajb9, Dnajc1, Dnajc10, Dnajc11, Dnajc12, Dnajc13, Dnajc14, Dnajc15, Dnajc16, Dnajc17, Dnajc18, Dnajc19, Dnajc2, Dnajc21, Dnajc22, Dnajc24, Dnajc25, Dnajc27, Dnajc28, Dnajc3, Dnajc30, Dnajc4, Dnajc5, Dnajc5b,
Dnajc5g, Dnajc6, Dnajc7, Dnajc8, Dnajc9, Dnal1, Dnal4, Dnase1l1, Dnase2a, Dnd1, Dner, Dnhd1, Dnlz, Dnm1, Dnm1l, Dnm2, Dnm3, Dnmt1, Dnmt3a, Dnmt3b, Dnpep, Dnph1, Dnttip1, Dnttip2, Doc2a,
Doc2b, Dock1, Dock10, Dock11, Dock3, Dock4, Dock5, Dock6, Dock7, Dock9, Dohh, Dok1, Dok4, Dok7, Dolk, Dolpp1, Donson, Dop1a, Dop1b, Dot1l, Dpagt1, Dpcd, Dpep3, Dpf1, Dpf2,
Dpf3, Dph1, Dph2, Dph3, Dph5, Dph6, Dph7, Dpm1, Dpm2, Dpm3, Dpp3, Dpp6, Dpp7, Dpp8, Dpp9, Dppa3, Dppa4, Dppa5a, Dpy19l1, Dpy19l3, Dpy19l4, Dpy30, Dpyd, Dpysl2, Dpysl3,
Dpysl5, Dr1, Dram1, Dram2, Drap1, Draxin, Drc1, Drc10, Drc12, Drc2, Drc3, Drc4, Drc5, Drc7, Drc8, Drd1, Drd2, Drd4, Drg1, Drg2, Drosha, Dscaml1, Dscc1, Dsel, Dsn1,
Dsp, Dst, Dstn, Dstyk, Dtd1, Dtd2, Dtl, Dtnb, Dtnbp1, Dtwd1, Dtwd2, Dtx1, Dtx2, Dtx3, Dtx3l, Dtx4, Dtymk, Duox2, Duoxa2, Dus1l, Dus2, Dus3l, Dus4l, Dusp1, Dusp10,
Dusp11, Dusp12, Dusp13, Dusp14, Dusp15, Dusp16, Dusp18, Dusp19, Dusp2, Dusp22, Dusp23, Dusp26, Dusp28, Dusp3, Dusp4, Dusp5, Dusp6, Dusp7, Dusp8, Dusp9, Dut, Dux, Dvl1, Dvl2, Dvl3,
Dxo, Dym, Dync1h1, Dync1i2, Dync1li1, Dync1li2, Dync2h1, Dync2i1, Dync2li1, Dynll1, Dynll2, Dynlrb1, Dynlrb2, Dynlt1, Dynlt2b, Dynlt4, Dyrk1a, Dyrk1b, Dyrk2, Dyrk3, Dyrk4, Dysf, Dzank1, Dzip1, Dzip1l,
Dzip3, E030030I06Rik, E130114P18Rik, E230025N22Rik, E2f1, E2f2, E2f3, E2f4, E2f5, E2f6, E2f7, E2f8, E4f1, Eaf1, Eaf2, Eapp, Ears2, Ebag9, Ebf1, Ebf2, Ebf3, Ebf4, Ebna1bp2, Ebp, Ebpl,
Ecd, Ece1, Ece2, Ecel1, Ech1, Echdc1, Echdc2, Echdc3, Echs1, Eci1, Eci2, Ecpas, Ecsit, Ect2, Ect2l, Eda, Edar, Edc3, Edc4, Eddm13, Edem1, Edem2, Edem3, Edf1, Ednra
